# interleukin-1 beta biosynthetic process

Organism: Homo sapiens
Source: miEAA, miRPathDB GO Biological process mature

microRNAs (1):
- hsa-miR-195-5p
